Organism: Mus musculus
Source: MSigDB 2026.2.Mm, Mammalian Phenotype Ontology

Members (79):
- Ptch1 (patched 1)
- Pex2 (peroxisomal biogenesis factor 2)
- Crebbp (CREB binding protein)
- Nxn (nucleoredoxin)
- Arid5b (AT-rich interaction domain 5B)
- Hspg2 (perlecan (heparan sulfate proteoglycan 2))
- Bmp4 (bone morphogenetic protein 4)
- Hectd1 (HECT domain E3 ubiquitin protein ligase 1)
- Hdac8 (histone deacetylase 8)
- Bex3 (brain expressed X-linked 3)
- Tbx1 (T-box 1)
- Gli2 (GLI-Kruppel family member GLI2)
- Msx1 (msh homeobox 1)
- Crkl (Crk like proto-oncogene, adaptor protein)
- Scube1 (signal peptide, CUB domain, EGF-like 1)
- Slc10a7 (solute carrier family 10 (sodium/bile acid cotransporter family), member 7)
- Sp3 (trans-acting transcription factor 3)
- Hcfc1 (host cell factor C1)
- Sos1 (SOS Ras/Rac guanine nucleotide exchange factor 1)
- Disp1 (dispatched RND transporter family member 1)
- Rogdi (rogdi homolog)
- Foxc1 (forkhead box C1)
- Bnc2 (basonuclin zinc finger protein 2)
- Lrp6 (low density lipoprotein receptor-related protein 6)
- Dnmt3b (DNA methyltransferase 3B)
- Nell1 (NEL-like 1)
- Kptn (kaptin)
- Lztr1 (leucine-zipper-like transcriptional regulator, 1)
- Alx1 (ALX homeobox 1)
- Tcof1 (treacle ribosome biogenesis factor 1)
- Atf4 (activating transcription factor 4)
- Bmp1 (bone morphogenetic protein 1)
- Rps6ka3 (ribosomal protein S6 kinase A3)
- Tgfb2 (transforming growth factor, beta 2)
- Tmco1 (transmembrane and coiled-coil domains 1)
- Alkbh1 (alkB homolog 1, histone H2A dioxygenase)
- Sp8 (trans-acting transcription factor 8)
- Ski (ski proto-oncogene)
- Gsc (goosecoid homeobox)
- Nog (noggin)
- Ltbp3 (latent transforming growth factor beta binding protein 3)
- Tfap2a (transcription factor AP-2, alpha)
- Fbln1 (fibulin 1)
- Satb2 (special AT-rich sequence binding protein 2)
- Efnb1 (ephrin B1)
- Dlx5 (distal-less homeobox 5)
- Wdr19 (WD repeat domain 19)
- Gtf2ird1 (general transcription factor II I repeat domain-containing 1)
- Chuk (conserved helix-loop-helix ubiquitous kinase)
- Hras (Hras proto-oncogene, GTPase)
- B3glct (beta-3-glucosyltransferase)
- Ifitm5 (interferon induced transmembrane protein 5)
- Shh (sonic hedgehog signaling molecule)
- Pdgfra (platelet derived growth factor receptor, alpha polypeptide)
- Zfand5 (zinc finger, AN1-type domain 5)
- Tiparp (TCDD-inducible poly(ADP-ribose) polymerase)
- Fgfr3 (fibroblast growth factor receptor 3)
- Nedd4 (neural precursor cell expressed, developmentally down-regulated 4)
- Anxa1 (annexin A1)
- Asap1 (ArfGAP with SH3 domain, ankyrin repeat and PH domain1)
- Mks1 (MKS transition zone complex subunit 1)
- Dlx6 (distal-less homeobox 6)
- Arl6 (ADP-ribosylation factor-like 6)
- Phex (phosphate regulating endopeptidase homolog, X-linked)
- Fgfr2 (fibroblast growth factor receptor 2)
- Ankrd11 (ankyrin repeat domain 11)
- Apaf1 (apoptotic peptidase activating factor 1)
- Tmem107 (transmembrane protein 107)
- Alx4 (aristaless-like homeobox 4)
- Six1 (sine oculis-related homeobox 1)
- Spry2 (sprouty RTK signaling antagonist 2)
- Gja1 (gap junction protein, alpha 1)
- Gt(ROSA)26Sor (gene trap ROSA 26, Philippe Soriano)
- Braf (B-Raf proto-oncogene, serine/threonine kinase)
- Mn1 (Mn1 proto-oncogene, transcriptional regulator)
- Foxn3 (forkhead box N3)
- Wnt9a (WNT family member 9A)
- Sgpl1 (sphingosine phosphate lyase 1)
- Msx2 (msh homeobox 2)

Set: MP_ABNORMAL_FRONTAL_BONE_MORPHOLOGY
any structural anomaly of the single bone forming the forehead and roof of the eye orbit
Exact source: MP:0000107
